Organism: Caenorhabditis elegans
Source: Gene Ontology annotations
Aspect: biological process
Evidence codes: IMP mutant phenotype

Genes annotated directly (1):
- hmg-5 (HMG box-containing protein 5): involved in, IMP PMID:21258070

GO term: mitochondrial chromosome packaging
A process in which mitochondrial chromosomal DNA and associated proteins organize into a compact, orderly structure.
Identifier: GO:0090139
Synonyms: mitochondrial DNA packaging
Parent terms: is a chromosome organization
